GO term: cysteine-type endopeptidase inhibitor activity
Species: Drosophila melanogaster
Database: Gene Ontology annotations
Description: Binds to and stops, prevents or reduces the activity of a cysteine-type endopeptidase.
Identifier: GO:0004869
Parent terms: is a endopeptidase inhibitor activity
Aspect: molecular function
Evidence codes: IDA direct assay; IEA electronic annotation

Genes annotated directly (4):
- Diap1 (Death-associated inhibitor of apoptosis 1): enables, IDA PMID:10481910; IDA (has input Drice; part of negative regulation of apoptotic process) PMID:15107838; IDA PMID:18166655
- Spn42Da (Serpin 42Da): enables, IDA PMID:16989645
- cer (crammer): enables, IDA PMID:15269770; IDA PMID:17409713; IDA PMID:22150223; IDA PMID:23349821
- Diap2 (Death-associated inhibitor of apoptosis 2): enables, IDA (has input Drice; part of negative regulation of apoptotic process) PMID:18166655

Genes annotated directly: enables, IEA (4):
Cys, CG31313, CG8066, CG15369
